Transcription factor: SKIL (SKI like proto-oncogene)
Species: Homo sapiens
Database: ChEA3 tissue library, skin
Content: genes co-expressed with the factor in samples of this tissue

Co-expressed genes (300):
PAFAH1B2 TMEM167A LIN7C PHACTR2 EIF2S3 ENAH BCAT1 CSNK1A1 AEBP2 CAPZA1 DDAH1 CALM2 TOR1AIP2 TSPYL1 TMEM33 MIER1 ZNF813 TBL1XR1 C6orf62 STRN3 DNAJC3 ZNF286A ZNF486 UBE4A ANKRD40
TMEM41B PCDH11X LSM12 ZNF253 RO60 RIMKLA SRSF6 ZNF761 SEC22B SMU1 RRP15 TMTC3 ARF6 SLC39A10 SNRPEP2 SLC22A11 ARHGDIG RAP2C NUDT19 MAPK1IP1L AXL CAMK2D SLC30A7 EIF4EP2 TLK1
SYNJ2BP BMS1P16 ASF1A YIPF5 BNIP2 CYP3A43 DOCK5 PRDX3 MOB1A ATCAY UGDH DCUN1D4 SRP9 PPP1CB RAB21 CHP1 BAG4 DCUN1D1 RP11-665C16.9 DPYSL2 RP11-111F16.2 SENP5 ZNF724 ACOXL JKAMP
GOLIM4 SAR1A AK6 PTEN MAK16 CNEP1R1 RP11-113D6.10 TWSG1 PPP6R3 ZNF850 RBMS3 B3GALT1 SLC39A9 UBE2G1 SKP1 NANOG LILRA2 MORF4L1 ZFX ZNF714 CD44 CACUL1 RAB33B BICC1 DMBT1L1
PSMA3 EEF1E1 CAPZA2 PRELID3B GLRA3 SCFD1 SLC41A2 PPP3CA ZFR2 KIAA1586 SBNO1 TMEM170A ZNF876P ZNF121 RP11-480I12.9 WNK3 RAP2B GOLT1B SVOP ERGIC2 C11orf58 TMEM263 EIF2S1 THRAP3 MTPAP
ZNF252P RPS6P20 NAA15 UBE2V2 RP11-483G21.3 PSMA2 BSND RP11-553P9.1 ETNK1 SRFBP1 ZNG1B SEPTIN7 ZNF90 OPN1SW ZNF620 OSTC CEP76 PRSS40A PRXL2C STMP1 NR5A2 ZNF518B ARID5B PIP4K2A ATP6V0E1P3
PPP1R12A COMMD8 PCYT1B RP11-229P13.2 POMP BCL10 COMMD10 ZNF525 EYA3 CARMIL1 MARCKS MRPL42 AC110926.4 GTF2E1 RNF168 CYP20A1 MRPL47 AC073551.1 TXNDC9 JAKMIP2 DCAF13 TRIM59 ZNF765 SET RP11-611O2.3
NAA25 ZNF451 PSMC6 VENTX AC005176.2 VTA1 IRAK1BP1 LIMCH1 ZNF141 MRPL13 COX16 ZNF626 NLRP12 TVP23C METTL5 TTC39C SLAMF6 PTBP2 CAGE1 NAP1L6P NMUR1 NECAB1 PDILT PSME2P2 CBX5
TNFRSF11B ZNF681 NANOGP1 EML4 AC016712.1 CFL2 KCNC2 DIPK2A DRAXIN AP006285.1 AP006285.2 SIGLEC11 TXLNA SYAP1 POLN RP11-566K19.12 SAR1B RPL7P58 SPCS2P4 ZNF28 MTRES1 SRSF3 ORC2 RP11-809N15.3 ZNF969P
AC005255.3 BCLAF1 RP1-241P17.4 SUMO2P1 NDUFV2P1 GTF2A2 THOC2 NYAP2 VMA21 NOCT BROX RDX CALU SCN3B PTCHD1 BTF3L4 PSG10P TMEM209 KCTD19 ZNF708 KLHL28 TANK SSR1 PCDHGA8 PBOV1
TRAPPC2 CDK7 CEACAM22P EEF1A1P8 CTTN SIKE1 FAM124A SIGLEC8 TPMT TVP23B TMEM169 RP11-229M1.2 C2CD4A ZSCAN2 TMEM14A PDCD6IPP2 MEIS1 RP11-270M14.1 NOS2P3 FUT9 MAGEB10 WDR43 PDS5B MIMS1 YWHAQP5
INO80D ZNF738 HSP90AA6P SRPRB NDUFA6 SLC39A11 FTLP3 SAMD8 ANKRD62 ZNF595 TLR10 SPIB CCDC198 PPP2R5C CDV3 CHST6 SYCP1 ORC3 SNTG1 STEAP2 CNBD2 BZW1 EEF1A1P28 LINC03042 RP11-365F18.3
